Organism: Homo sapiens
Source: ChEA3 tissue library, heart
Content: genes co-expressed with the factor in samples of this tissue

Co-expressed genes (300):
SLC25A28, NR1H2, WDR45, BCL2L2, INPP5K, PPP1R12C, SPRYD3, BCL7B, PNPLA2, CYSTM1, ADAMTSL5, FAM50B, HSPB8, FBXW5, CBX7, TMEM109, PHF1, FBXW4, TMEM204, USF2, MSRA, MAF1, AIFM2, CUEDC1, TBC1D17,
HAX1, BCS1L, TRIM54, A4GALT, VAMP2, SYNPO, PACSIN3, EEF1A2, ITPRIP, CYB5R1, MARCHF2, NFE2L1, LIN7B, HSF4, TNFSF12, FBXO31, ZBTB47, SGCG, LYNX1, SMIM29, ABTB1, DUSP8, COX6A2, LTBP4, CPT1B,
GSN, TCAP, EIF4EBP3, LCAT, TNNI3, CHKB-CPT1B, MRPL24, RSAD1, TERF2IP, CRYAB, URGCP, ECHS1, TMEM205, SGCA, NDUFB10, FXYD1, SCN1B, ARHGAP27, HEYL, CLTB, CRYM, MAP1LC3A, MEF2D, DPT, DMPK,
HHATL, CDC37, COX4I1, TNIP1, NDUFA11, FXR2, VEGFB, EEFSEC, TAFAZZIN, AGPAT2, TMEM127, NDUFA13, ENTPD6, BSG, ARL8A, MOB3C, MRPL38, SERPINB6, NR0B2, TMEM120A, HDAC11, PCOLCE2, LRPAP1, SBDS, CHCHD2,
CIAO2B, PIGT, GNA11, CTSD, SYNDIG1, MYL12A, ARMH3, SIRT2, SLC66A2, ITGA7, GYPC, S100A1, AIP, SLC25A11, NDUFS8, ANKH, CYTH1, COPS7A, CMC4, NDUFC1, YJU2B, RILP, DUSP26, MRPL54, MAP3K3,
C6orf136, NDUFB7, NDUFB8, COX14, MAP2K3, MRPL41, ESRRA, FOXO4, SLC27A1, CCDC107, UBE2QL1, NENF, FASTK, HACL2, ZNF865, SDHA, ST3GAL3, DCXR, ECH1, ADI1, PEBP1, FLOT1, DOK7, MIGA2, FAM174A,
EIF1B, PRADC1, ZER1, NDUFA8, FAM219A, ECSIT, DBNDD2, CPLX1, TINAGL1, RILPL1, FN3K, PTGES2, SDR39U1, MYH14, SLC6A8, NMRK2, SPSB3, SLC12A7, ACSS1, AURKAIP1, CYC1, ARAF, HOOK2, MAN2C1, MYPOP,
ESAM, MFGE8, CHCHD10, TLE5, POLR2J, PSMB10, PLEKHF1, COQ6, ACADS, TAMALIN, DTNBP1, DELE1, ZDHHC14, GTPBP6, CCDC9B, DYNLL2, NDUFS2, HPCAL1, BTBD6, SRPK3, PPP1R13L, CENPB, SCHIP1, IDH3G, GSK3A,
SDHB, SURF1, RASSF1, CLEC3B, DUSP22, MRPL34, DCTN3, SLC25A4, SEMA3B, NDUFB11, PTGDS, ACOT8, SPR, ERCC1, POLR3GL, EMC6, LDAF1, ZNF358, GIMAP1-GIMAP5, CNNM4, ACO2, MRPS24, NFS1, NHERF2, UBE2B,
LIMS2, SNAPIN, RPL3L, CHCHD4, MAP3K10, TP53INP2, C3orf18, SH2D3C, MSRB2, NINJ1, LHFPL6, MARCHF9, PLA2G5, LSM10, GYG1, COX5B, HIP1R, UBL4A, RP11-397E7.4, ANKRD9, PLPP7, DNAJB5, TSPYL2, PPP1R7, PKIG,
ADAM15, ZNF524, TOMM40L, ACOT2, UCKL1, DMAC2, MYO1C, TMEM9B, TBC1D25, EIF3K, CDK2AP2, TUSC2, UBE2D4, METRNL, DPP7, NDUFB9, THRA, PSMD8, BBS5, SMTN, IVD, CRAT, ANXA11, MGLL, DNAJA4,
ATP5IF1, FAM234A, HABP4, LDHD, PMPCA, NDUFB2, GALNT18, IFNGR1, KLF15, INPP1, NEIL2, BABAM2, CDK11B, NAXD, PRKACA, MXRA7, WBP2, GTF3A, CRELD1, MRPL12, WRAP73, PTP4A3, CDK18, UCN, MRPL20

Transcription factor: MAFK (MAF bZIP transcription factor K)
